# ZNF561 (zinc finger protein 561)

Organism: Homo sapiens
Source: ChEA3 tissue library, circulatory
Content: genes co-expressed with the factor in samples of this tissue

Co-expressed genes (300):
ZMAT3, CROT, AQP5, EEF1A1P24, AQP6, EEF1A1P12, ST8SIA6, CIMAP3, ADAMTS18, RASSF9, EEF1A1P33, EEF1A1P22, FTH1P16, GS1-184P14.2, RP11-10D7.5, TCIM, RRM2B, BTBD7, EEF1A1P29, RNF11, RAB30, ACKR4, SNX19, MAGEH1, RPL5P18,
AC016894.1, RPL13P12, RP11-475C16.1, KCTD12, ZKSCAN1, SLC6A6, EEF1A1P13, JPH4, DEGS2, SULF1, RPL10P1, RUNX1T1, RP1-292B18.1, PCDH17, RPL17P26, RPL5P5, RPL36A-HNRNPH2, EPAS1, LPCAT2, RFK, RPL7P12, EEF1A1P19, KBTBD6, CMBL, EEF1A1P38,
AP000281.1, RPL29P3, RPL7P26, RP11-159H3.1, RP11-553P9.1, RP11-169K16.8, RPL5P27, SLC40A1, GRIK5, EMCN, SNX22, KLHL13, RPSAP45, RPS15AP5, ADGRA2, ALDH3A1, RPL21P9, HOXA10-HOXA9, ANKRD46, PCMTD1, EIF4BP2, EEF1A1P4, EEF1A1P9, RP1-283E3.4, TMC7,
PDLIM1P1, ZNF423, RPL5P30, RPS2P35, HS3ST1, RPL9P7, BDH2P1, IRAK4, RP11-691N7.6, ARMCX3, SLC33A1, ST3GAL2, PLSCR4, PABPC1P10, EEF1A1P14, RPL7AP34, RP4-706A16.3, PDCD4, TPT1P11, SERPINH1P1, TP53INP1, RP11-771F20.1, RP11-144C15.2, MIMS3P, RPL23AP63,
GFOD1, YTHDC2, AC016708.2, RP11-342F17.1, WWTR1, EEF1A1P25, RP11-112J1.1, GATA3, PHC1, SLCO2A1, C5orf24, RP11-100N21.1, BTF3P13, RP5-1057J7.1, LINGO1, RPL7P47, MTND6P4, RP11-183G22.1, RPS3AP43, RP3-375P9.2, TSPAN5, GAPDHP46, RPL12P15, LEPR, RPL13AP6,
RP4-738P11.3, SOX2, RPL29P12, EEF1GP3, RPL19P20, RPS4XP22, MTND6P22, RPL17P44, GDPD1, RPL21P75, NACA2, BGN, MTCO1P2, RP11-286H14.4, RPL7P5, RP11-296A18.5, AC009414.1, RP11-104D3.2, TTC3, GRAMD1B, EEF1A1P28, RFX7, TMSB4XP4, RPL10AP6, IRF2BPL,
RPL3P7, RPL12P8, CEP126, STOM, AC000089.3, RPSAP29, TPT1P12, FXYD6, RPL13P, DNAJC3, RPS26P31, SNX19P3, PRRG1, NPPC, RP11-326E7.1, RPL21P4, RPL18P11, RP11-146N23.1, PLTP, TLE3, LDB2, RPS2P48, OR5AK4P, FTH1P12, RP11-396M11.1,
RP11-439L8.2, MSI1, CYYR1, RPSAP75, KMT5AP1, LIMS1, MTRNR2L3, EEF1A1P11, ADGRL1, RP11-345K20.2, FOXB1, PELI2, RPS10P28, CPNE5, FHIP2A, CCNI, APLNR, SYNPO, RP11-745A24.2, EIF4A1P7, ACAD11, RHOXF2, BANF1P3, RP11-219G10.1, SLC17A5,
GAPDHP67, RPS3AP22, NREP, SPATA18, EEF1A1P7, RPL7P59, FTH1P21, KLF3, ATP5F1AP2, DLEC1, ADA2, AC016739.2, HNRNPA1P34, AC019181.3, GDF3, ZNF454, SC22CB-1E7.1, RP11-568J23.1, RPLP0P6, TPT1P5, RPL13P2, RP11-7D5.2, RPS3AP9, DNAJC16, EEF1A1P17,
APOBEC1, CTC-281F24.2, DENND5B, RPS24P16, RP11-706O15.8, MAN1C1, RPL5P29, RAPGEF5, RPS4XP13, RP11-24H1.1, RP11-713C19.2, SRGAP2B, HNRNPA1P21, NR2F2, BKGD, RP11-564A8.4, RPL7P11, ANGPTL5, RP11-58A17.2, AC008686.1, RP4-595K12.1, EEF1A1P32, RPS7P10, BTF3P12, PPDPFL,
CNN2P4, AC107983.4, ZNF260, CALCRL, MMP16, RP11-432F4.2, AIF1L, RPL29P7, TRO, GGCX, RP11-476B13.2, RPL7P33, ZNF785, RP11-603J24.7, EMID1, PPM1D, ASS1P11, ZNF467, MYRIP, CTB-47B11.1, ZNF677, RPL5P9, LAP3P2, PPP1R14BP2, ACTG1P15,
RPL23AP57, FLI1, OSTCP5, SOX4, HNRNPA1P65, AC111200.7, GS1-257G1.1, ARK2C, RPL7AP58, CLIC4P2, RP11-520P18.1, TTC28, FKBP14, NRP2, EIF4BP9, RPL4P3, SESN1, RNF41, RP5-859M6.1, EDEM1, RPS11P7, ZNF90, AC092569.2, ZNF486, AC011043.1
